# establishment of centrosome localization

Organism: Bos taurus
Source: Gene Ontology annotations
Aspect: biological process
Evidence codes: IEA electronic annotation

The directed movement of the centrosome to a specific location.

Genes annotated directly (1):
- MISP (mitotic spindle positioning): involved in, IEA

Identifier: GO:0051660
Synonyms: centrosome positioning; establishment of centrosome localisation
Parent terms: is a centrosome localization; is a establishment of localization in cell; is a establishment of organelle localization
